Organism: Homo sapiens
Source: ChEA3 tissue library, lung
Content: genes co-expressed with the factor in samples of this tissue

Co-expressed genes (300):
RBMS3, NFIB, SYNPO2, TCF4, CCDC102B, FAM13C, PDLIM3, RP11-301G23.1, ABCA6, PPP1R12B, INSR, TNRC6B, SORBS1, PCDH17, FILIP1, BAZ2B, COX4I2, RNF180, AKAP9, DPYSL2, PREX2, SCN7A, SETBP1, SGCA, SORBS2,
FBXO25, SPATA6, SYNE1, HMCN1, SIPA1L2, ATF7IP2, UTRN, N4BP2L2, MAST4, ZNF791, PHACTR2, RUNX1T1, IGF1, ZNF839P1, AASS, PATJ, GPX3, SFTPB, DMD, SHROOM4, INMT, INO80D, STARD9, NDUFA9P1, MAGI3,
GUCY1A2, MYH11, BBIP1, DOP1A, PLN, ANGPTL1, KANSL1L, RAPGEF5, PPATP1, MACF1, EVI5, DIAPH2, RP11-341N2.5, TSHZ2, ACTA2, GPM6B, AP000857.2, KMT2C, ABCA8, RNPC3, RP11-90H3.1, RP11-287J9.1, FHL5, RPL31P12, ZBTB20,
CTD-2651B20.5, ITGA8, CHD9, TACC1, ROBO2, NHSL1, BMPR2, SCAPER, RALGAPA2, LAMA2, MECOM, NHLRC2, PRKCE, NEBL, IGKV1-39, ANK3, PLXDC2, RP11-157L3.11, TOR1AIP2, HPSE2, MYO9A, LRIG2, GPBP1L1, CEP68, DMTF1,
VPS13D, PHC3, SKIL, ZNF662, DOCK4, ENOSF1, RGS5, RP11-191A15.1, CES4A, LPP, ABCA10, GUCY1A1, ZEB2, PGGT1B, ABI3BP, NUDT17, IGSF10, PHIP, WSB1, NR3C2, ARID4A, COL21A1, TGFB3, PAN3, RAMP3,
CFI, KLHL3, EBF1, ARID1B, TMT1A, TFAP4, PLCE1, A2M, RO60, PARP14, SPARCL1, DGKH, MGP, PRDM6, GANC, CD302, BTBD9, RPL34P31, ZBTB44, NEDD9, BMP5, FRY, RNASE1, HIPK3, OR52E8,
ASPN, UBN2, CYB5A, MEF2C, MAPK10, SMIM31, RBM6, BLTP1, NELFA, PARD6B, RP11-320P11.1, ITPR1, SERINC5, ASH1L, TCIM, ANKRD6, TTC21B, CCDC186, CFLAR, PLEKHH2, AKAP13, NAALADL2, TANC1, LRP2BP, COL6A6,
RP11-82O19.2, SPON1, TET2, FOXP1, MAMDC2, TRIM13, CACNA1C, CYP4Z2P, IGKV2D-28, PTEN, EMCN, NPIPB5, GPC3, ABCA5, KCNJ15, MRTFB, MEIS1, GALNT17, NAIP, SCAF11, PRSS48, RERG, TRIP11, FAT4, RP11-384L8.2,
RC3H1, NPIPB4, COL14A1, CFAP221, PTGR3, CSTPP1, AC008171.1, MAP3K13, FGD4, GAB1, ELMOD1, AFF1, PGR, CFH, MCM8, LIFR, NKTR, NOSTRIN, FMO2, IL33, USP54, ADGRF5, MTND4LP9, PLXNA2, PDZD2,
DIPK2B, RPL10P5, PLEKHG1, HIGD1B, ZNF704, TULP4, PURA, SLC15A2, PPP1R9A, SDCCAG8, CYP4B1, BRWD1, AGO3, COBLL1, SH3D19, HOOK3, PCM1, WDR74, TVP23CP2, ZNF354B, ATRX, ECM2, SHE, ABI2, ADH1B,
NBEAL1, LUM, USP53, GOLGB1, KDR, MYH10, ZBTB37, CTRC, CRISPLD2, NAPEPLD, RSRP1, KIAA1217, PMP22, SENP6, SPIDR, TRIM38, HMBOX1, MDM4, CA3, NEIL1, NDNF, PLAC9, BPTF, STXBP4, ZFYVE16,
PARD3B, OR5P2, SPG11, DNAJB14, LMCD1, DOCK9, PRDM7, ITGA9, NUDT3, MAGI1, GTF2IRD2B, MBNL2, DST, MS4A10, SIK2, VPS13C, RP11-21M7.2, SEMA6A, LMO3, PPP3CA, ENPEP, SLIT2, C1R, TSPAN7, RREB1

Transcription factor: NFIA (nuclear factor I A)
